autosomal recessive nonsyndromic deafness 28
Rattus norvegicus, Rat Genome Database disease ontology annotations

An autosomal recessive nonsyndromic deafness that is characterized by prelingual onset with severe to profound, stable hearing loss and has material basis in mutation in the TRIOBP gene on chromosome 22q13.

Identifier: DOID:0110486
Synonyms: autosomal recessive deafness 28; autosomal recessive nonsyndromic hearing loss 28; DFNB28; TRIOBP-related condition; TRIOBP-related disorders
Parent terms: is a autosomal recessive nonsyndromic deafness
Evidence codes: ISO sequence orthology; ISS sequence or structural similarity

Genes annotated directly (3):
- Espn (espin): ISO from ClinVar PMID:25741868
- Trio (trio Rho guanine nucleotide exchange factor): ISO from ClinVar PMID:18452394; ISO from ClinVar PMID:25741868
- Triobp (TRIO and F-actin binding protein): ISO from CTD; ISO from OMIM; ISO from ClinVar PMID:16385457; 1 more
